# TG(20:3(5Z,8Z,11Z)/22:5(7Z,10Z,13Z,16Z,19Z)/18:2(9Z,12Z))

Organism: Homo sapiens
Source: Harmonizome dataset HMDB Metabolites of Enzymes
Set type: metabolite
Association: protein-metabolite associations by manual literature curation
Measurement: association by literature curation

Genes (34):
PNPLA4, APOC3, PNLIPRP2, CPT1A, CES1, LIPE, CD36, CEL, LIPA, SLC27A1, MOGAT1, CETP, APOA1, MGLL, CPT2, PLB1, LIPG, APOA5, MOGAT2, APOE, LIPC, P4HB, CPT1B, PNLIP, LPL,
APOB, PNLIPRP1, MTTP, MOGAT3, LIPF, DGAT2, APOA4, DGAT1, PNPLA3

Link: http://www.hmdb.ca/metabolites/HMDB51358
